# AIDS-Related Opportunistic Infections

Organism: Homo sapiens
Source: Harmonizome dataset HuGE Navigator Gene-Phenotype Associations
Set type: phenotype
Association: gene-phenotype associations by automated GWAS curation
Measurement: genetic association by text-mining

Genes (38):
- CD4 (CD4 molecule)
- RHCE (Rh blood group CcEe antigens)
- NLRP1 (NLR family pyrin domain containing 1)
- IL10 (interleukin 10)
- FCGR3A (Fc gamma receptor IIIa)
- IL1R1 (interleukin 1 receptor type 1)
- HLA-B (major histocompatibility complex, class I, B)
- APOE (apolipoprotein E)
- CXCL12 (C-X-C motif chemokine ligand 12)
- HSP90AA1 (heat shock protein 90 alpha family class A member 1)
- HLA-DRB1 (major histocompatibility complex, class II, DR beta 1)
- RHD (Rh blood group D antigen)
- IL6 (interleukin 6)
- CCR2 (C-C motif chemokine receptor 2)
- CCR5 (C-C motif chemokine receptor 5)
- CLEC7A (C-type lectin domain containing 7A)
- CASP1 (caspase 1)
- IL10RA (interleukin 10 receptor subunit alpha)
- IL1B (interleukin 1 beta)
- HLA-DMA (major histocompatibility complex, class II, DM alpha)
- GCLC (glutamate-cysteine ligase catalytic subunit)
- TLR4 (toll like receptor 4)
- ABO (ABO, alpha 1-3-N-acetylgalactosaminyltransferase and alpha 1-3-galactosyltransferase)
- HLA-DQB1 (major histocompatibility complex, class II, DQ beta 1)
- CARD9 (caspase recruitment domain family member 9)
- IFNL3 (interferon lambda 3)
- MBL2 (mannose binding lectin 2)
- HSPA1L (heat shock protein family A (Hsp70) member 1 like)
- LDLR (low density lipoprotein receptor)
- AIM2 (absent in melanoma 2)
- TNF (tumor necrosis factor)
- CARD8 (caspase recruitment domain family member 8)
- NLRP3 (NLR family pyrin domain containing 3)
- HBB (hemoglobin subunit beta)
- HLA-A (major histocompatibility complex, class I, A)
- FCGR2A (Fc gamma receptor IIa)
- UGT2B7 (UDP glucuronosyltransferase family 2 member B7)
- LTA (lymphotoxin alpha)
